# PCDHB2

Organism: Homo sapiens
Source: miEAA, miRTarBase mature

microRNAs (16):
- hsa-miR-1237-5p
- hsa-miR-24-3p
- hsa-miR-3180
- hsa-miR-3180-3p
- hsa-miR-3196
- hsa-miR-328-5p
- hsa-miR-4284
- hsa-miR-4488
- hsa-miR-4697-5p
- hsa-miR-637
- hsa-miR-6795-5p
- hsa-miR-6816-5p
- hsa-miR-6885-5p
- hsa-miR-6887-5p
- hsa-miR-7109-5p
- hsa-miR-7977
